phenylketonuria
Saccharomyces cerevisiae S288C, Alliance of Genome Resources disease annotations

An amino acid metabolic disorder that is characterized by a mutation in the gene for the hepatic enzyme phenylalanine hydroxylase (PAH), rendering it nonfunctional.

Identifier: DOID:9281
Synonyms: atypical phenylketonuria; atypical PKU; BH4 deficiency; classical phenylketonuria; Folling's disease; Folling Disease
Parent terms: is a Metabolic Brain Diseases, Inborn; is a amino acid metabolic disorder
Child terms with annotated genes: BH4-deficient hyperphenylalaninemia D (1); BH4-deficient hyperphenylalaninemia B (1)
Evidence codes: IEA electronic annotation

Associated genes (5):
- AIM14 (putative metalloreductase): implicated via orthology, IEA based on bli-3 (Cel)
- CTA1 (catalase A): marker via orthology, IEA based on Cat (Rno)
- CTT1 (catalase T): marker via orthology, IEA based on Cat (Rno)
- SER2 (phosphoserine phosphatase): marker via orthology, IEA based on Psph (Rno)
- ZWF1 (glucose-6-phosphate dehydrogenase): marker via orthology, IEA based on G6pd (Rno)

Further genes annotated to more specific terms (2):
- FOL2 (GTP cyclohydrolase I)
- MCO14 (4a-hydroxytetrahydrobiopterin dehydratase)
